Transcription factor: RHOXF1 (Rhox homeobox family member 1)
Species: Homo sapiens
Database: ChEA3 tissue library, circulatory
Content: genes co-expressed with the factor in samples of this tissue

Co-expressed genes (300):
RP11-406A20.5, RP11-40A7.2, RP13-278H16.2, SEPHS2P1, RP13-150K15.1, ATP6V1G1P3, RP11-740D6.3, MOS, OC90, HMX1, TRBV7-3, RP11-146F11.4, PPP3R2, OR4Q3, TNP2, XXYAC-YRM2136_A.2, CSF2RBP1, MTNR1B, ABC7-42391500H16.4, KB-1589B1.4, CTD-2224J9.7, FAHD2P1, RP11-330H6.5, AK4P4, OR10G4,
MYOD1, ABC9-43961700F1.1, OR51A8P, OR4N4, CTC-459F4.8, RP11-402P6.15, RP11-776A13.2, NLRP5, OR8B9P, CTB-164L20.1, OR56A4, GGTLC5P, CICP23, AC074338.5, TRBV30, ELK2BP, AMBN, AC255093.2, RIOK3P1, RP11-336N8.2, TTR, TH, RP11-1212A22.7, MEF2B, TGM6,
AC079781.8, CD79B, RP11-430K21.2, ANKRD54P1, AZU1P1, MAGEA5P, PRR18, FAM90A1, ALG1L6P, RP11-540D14.8, MUC20P1, TCP10L, RPL36P4, RP11-366M4.14, RP1-253B10.1, RP11-263I1.1, RP11-467L13.5, OR2S1P, OPTC, DUX4L35, ASLP1, MYO5BP1, DUX4L27, CH507-152C13.3, UNC93B7,
RP4-669P10.19, CABP5, CH17-128G5.1, RP11-758I14.2, BNIP3P41, RP4-816N1.8, PLK5, NEFHP1, ZNRF2P1, RP3-336K20__B.2, TRBJ2-7, NPM2, ACTL7B, RP11-579D7.8, CACNG3, YBX1P4, GAA, TUBBP10, AC013268.3, CDK2AP2P2, KLHDC9, EPO, SYNDIG1L, RP13-104F24.3, RP11-565P22.6,
BNIP3P3, OR2W2P, SH3GL1P3, RP11-885B4.2, DUX4L9, RP11-261C10.7, TECRP2, RP11-328P23.2, CDRT4, OR2T33, CTC-360G5.8, RHO, SPATA25, ZSWIM5P1, GRN, RP11-216L13.17, GPAA1P1, SAXO4, RP11-793I11.1, PRKXP1, RP11-434D2.10, SULF2, KRTAP5-9, AC092566.1, AC138035.3,
AC005077.14, THAP8, C16orf90, HOXB8, FAM53A, RP5-966M1.6, GRID2IP, LRCH4, GSTM3P1, CC2D1A, ABC12-47964100C23.1, UCN, SCAMP5, OR5AN1, IGKV1D-17, AC006987.6, RP11-574K11.27, TBKBP1, AC132008.1, RP11-197P3.1, TEPSIN, RP11-127H13.1, HID1, RP13-228J13.9, PNPLA2,
SAMD14, RP11-302M6.4, CPT1C, OR52K1, TNFSF12, LL0XNC01-240C2.1, ZNF444, RP11-927P21.7, SGSH, LRRC75B, SIGLEC16, KB-1572G7.4, POU4F3, RP11-5A19.5, AC073264.6, CHADL, RAPGEFL1, GPIHBP1, EXD3, SPATA20, HCG4P3, RP11-215G15.4, FAM197Y3, TMX2-CTNND1, RP11-667M19.5,
CLSTN3, C17orf100, SLC16A11, RP11-541E12.1, IL32, RP11-342F21.1, METTL25B, FAM197Y4, ZNF705A, GDPD3, LMTK1, TSPY3, OR1F12P, PLXND1, RP11-104G3.2, RP1-203P18.1, AC090954.5, AC129492.1, SLC26A11, WBP2P1, MMP25, RP11-274B21.3, AF277315.19, AC112497.1, COX5BP1,
MYLK2, SOX15, POLL, PLCH2, KRT18P52, CACNA2D4, TMEM61, GRINA, SPPL2B, C19orf81, CEL, PCDHGC4, PRAME, OR6S1, UCP3, DUSP8P5, CRACR2B, MCRIP2P1, CCDC188, PIGZ, RP11-1006G14.5, PPP1R12C, CLCNKB, RP11-290H9.2, USP9YP1,
ABCB4, CDK5RAP3, DMPK, PLD3, BCORL1, RP11-34P13.16, FAM167B, RP11-49E18.1, OVGP1, SHISA4, ZNF653, HOXB5, RP11-599B13.6, CAMTA2, HDAC10, GPAA1P2, TACSTD2, AC004837.3, TRIM60P19, CTD-2135J3.4, ZNF524, FHIP2B, RAI1, CLDN15, SPACDR,
GOLGA8H, RAET1L, NEURL2, HSD17B14, AC037459.4, DND1P1, DPP7, LRRC3C, TMEM240, RP11-927P21.4, CACNG6, TPBGL, PHC1P1, ENG, CTB-60B18.10, PLAAT1, TP53TG3E, RHBDD3, BORCS6, ZNF513, TMEM185AP1, DHRS12, ASMTL, MAP3K10, XKR7,
TMEM94, OR56A5, PDK2, STRADA, CARD9, TRBV7-2, CTBP2P5, MLN, MTSS2, ARHGEF17, NAGLU, WFS1, DPEP1, UPK3BP1, FAM90A20, PTCD2P1, AC255361.1, FOXO6, SLC9A1, MAN2B1, RP11-451H23.2, HLA-W, VPREB3, TCEA2, SEMA4G
